Organism: Homo sapiens
Source: miEAA, GO Annotations indirect mature

microRNAs (30):
hsa-miR-1-5p, hsa-miR-100-5p, hsa-miR-133a-3p, hsa-miR-193b-3p, hsa-miR-223-3p, hsa-miR-26b-5p, hsa-miR-30a-5p, hsa-miR-30b-5p, hsa-miR-30c-5p, hsa-miR-30d-5p, hsa-miR-30e-5p, hsa-miR-31-5p, hsa-miR-331-3p, hsa-miR-335-5p, hsa-miR-412-3p, hsa-miR-425-5p, hsa-miR-4282, hsa-miR-4307, hsa-miR-4424, hsa-miR-4484, hsa-miR-5186, hsa-miR-548an, hsa-miR-548c-3p, hsa-miR-586, hsa-miR-590-3p,
hsa-miR-6507-5p, hsa-miR-6754-3p, hsa-miR-6768-3p, hsa-miR-6837-3p, hsa-miR-93-5p

microRNA set: interphase microtubule organizing center (GO:0031021)
